Organism: Homo sapiens
Source: Probes & Drugs

Targets (4):
- EGFR (epidermal growth factor receptor): covalent; biochemical pActivity 7.64; cellular pActivity 7.87
- ERBB2 (erb-b2 receptor tyrosine kinase 2): covalent; biochemical pActivity 7.64; cellular pActivity 7.64
- ERBB4 (erb-b2 receptor tyrosine kinase 4): covalent; biochemical pActivity 8.4; cellular pActivity 8.4
- JAK3 (Janus kinase 3): cellular pActivity 5.06

Compound: PD137129
